Organism: Homo sapiens
Source: Enrichr library Rummagene transcription factors
Set type: gene sets mined from supplementary tables of open-access papers
Resource: https://rummagene.com/

Genes (343):
TLE2, C8orf44-SGK3, CSE1L, GDI1, TRMT1, ADAR, CD52, HDAC11, LMBR1L, CHD8, ARHGAP32, CHAD, ABCF2-H2BK1, DEPDC1B, ENDOD1, FLAD1, SULT1A4, GPAA1, NKX2-3, EIF3B, RANGRF, PIP5K1C, UBE2K, TPCN2, SLC39A6,
PDXDC1, LTBP3, PIGT, KRT18, TCP1, PDE1B, SLC14A1, DMWD, FN1, HM13, RBM38, CPA3, PCSK4, CAPRIN1, MTX1, NDUFC2, STXBP4, SPEN, CBR3, MPO, CNOT1, ZMPSTE24, WDR24, RUSC1, SEH1L,
VPREB1, NDST2, CRELD2, RAB18, ACADS, TDRD3, SGO1, ENTR1, TMEM201, NKPD1, PHLDA2, SH3KBP1, PDXDC2P, JAK1, RYBP, SRM, CPXM1, TGM2, RGS11, LIG1, BRIX1, BEX2, INTS3, GTPBP6, NSG2,
CSNK1E, EIF5, CNOT10, TCF15, VARS1, UPF1, ABCF2, TOMM34, GSDMD, HPR, SDSL, AURKB, PRRC2A, CORO7, WFDC2, USP10, DOCK2, HK1, MYO7A, ITGAL, GSTT1, SFXN2, RPL18, SDHB, ALG9,
PIK3CD, KLF4, CHST2, CD48, TRO, PSEN1, IL18RAP, TNFSF12, NRXN1, CDKN1C, PTK2, SIRPG, TPTEP2-CSNK1E, AKT1S1, IGFBP7, CPNE2, PDLIM1, NASP, USP39, ATP6V1C1, POU2AF1, UPF3A, KYAT1, MAT2B, REC8,
MTERF4, OIP5, ARF5, GAS6, CD79B, ASF1B, GPN1, RASGRP2, S1PR4, MAST2, CERS4, NDUFC2-KCTD14, SULT1A2, FYN, OGA, TXNIP, TEAD2, MRPS10, POU2F1, CRLF3, PIGO, SPO11, DNAJC2, HEXD, ZFTRAF1,
COL5A1, PCMT1, DKKL1, CYP7B1, RPS27A, RNASEH2A, SERPINH1, TOP2A, NFIA, ZMYM3, PFAS, ADCY7, VIT, SULT1A3, DOCK6, LPAR4, NUPR1, CDC34, PNPLA2, NUDT4, SULT1A1, ZFPL1, SLC25A1, MEIS1, TXNRD2,
LARGE2, WHRN, SERPINE2, TNFSF12-TNFSF13, CPNE8, WRN, CKAP2L, C4A, EVC, MEGF8, TPRKB, CELF2, CLEC5A, USF2, ECE1, ADCK5, GIT2, MAPK9, CLDN5, PSENEN, MECR, DHRS7, MRAS, C4B_2, RIGI,
EVC2, BCL2L1, HOXB3, TMED4, NISCH, CAPN2, NCKAP1, RBMS1, LTBP4, SNURF, NAPRT, MAPK12, F2RL2, GRB10, MRTFA, EIF2S2, POLR1A, BEX1, NSD2, ARPP21, EXOC3L1, HOXB2, CD244, ATP6V0D1, RARS1,
HDHD2, ERCC2, SCN4B, PYGL, MRPS23, MED12, SPCS1, MCAT, HGFAC, DAB2IP, BMP4, LY96, HPS1, TLR7, SEMA4B, TMEM44, ST6GALNAC4, NEMF, PCCA, UPP1, SLC25A28, EIF2B1, HMOX2, TSEN54, ERO1B,
PIGU, PADI1, KMT2A, BDH2, GDE1, WTIP, HP, DUSP4, ACADL, EDEM2, HNF4A, RPS3, MMP14, HPSE, OGFRL1, SLC67A1, BUD31, SMARCE1, METTL17, GIGYF1, HSPB8, RILPL2, LAMA5, ECHDC2, NACA,
DCLK2, ATP13A3, CEBPA, PGK1, DBF4, SIRPB1, ATG2A, METAP2, CNIH1, LAMB2, RABGGTA, PHF21B, HOXB5, RALY, PXN, RYK, AKAP12, PAK4, RPL29, STX8, ACTR5, PDE6H, CYB5R4, IGF2R, BGN,
TLE6, ADGRL1, PCNT, RASL12, RNF208, GEMIN6, SPHK1, EPS8L2, ZMYND11, RAB11FIP5, ST14, DGKZ, SQLE, SGK3, LCN12, PRKCB, POU6F1, UNC119B, CIRBP, ALKBH6, RNF168, NME7, RAB34, BATF2, PHLDB1,
ARHGEF16, HDAC5, MSI2, VSIG2, CYP51A1, DNTT, SLCO2A1, PSMB7, LDHD, SLC9A1, TMC6, GIMAP5, SLC30A5, CD3E, C4B, DXO, GRK6, ABCA7

Set: PMC4431731-pgen.1005211.s002.xlsx-ERG TRISOMY-Unnamed 2 ERG
Study: PMC4431731
